# Nondystrophic myotonia

Organism: Homo sapiens
Source: Enrichr library Rare Diseases AutoRIF ARCHS4 Predictions
Set type: genes associated with a disease
Resource: https://amp.pharm.mssm.edu/geneshot/

Genes (200):
RTN2, RBM24, MYOM3, CKMT2, MYH1, PEBP4, CLIC5, TACC2, SH3BGR, PDLIM3, SLC11A1, HHATL, ABLIM2, PPP1R1A, FXYD1, VGLL2, CA3, SNTA1, FHL1, PFKM, TNNI2, XIRP2, LDB3, SLN, TNNT1,
CH17-472G23.4, PGAM2, RASA4, JPH1, ASB10, TCEA3, C10orf71, SCN1B, MYF6, TXLNB, OPTN, SMTNL1, RP11-766F14.2, MYLK4, TPM2, YIPF7, ASB15, CMYA5, ART3, ANKRD2, AGL, MSS51, ATP2A1, HCK, TMOD4,
PRKAG3, TRIM54, HSPB6, COX6A2, COQ8A, KLHL40, SMPX, SGCA, MYBPC2, SRL, TNNT3, KBTBD12, RASA4B, FBP2, HJV, ACTN2, MYBPC1, SYPL2, OBSCN, SGCG, MYH7, CKM, ACTA1, SYNPO, MYOM1,
KLHL41, MB, DUSP13B, FYCO1, ACTN3, PHKA1, ADSS1, SMTNL2, GAMT, CLTCL1, GYS1, MYOM2, ACHE, LMOD3, PERM1, MYPN, PLPP7, MUSTN1, DYSF, TNNC1, DHRS7C, CSRP3, VN1R110P, CALML6, ENO3,
SHISA4, SLC25A4, SYNPO2L, LRRC14B, STAC3, SMYD1, PDE4DIP, PROB1, SVIL, MYL1, SMCO1, TCAP, TMEM52, TMEM38A, MYOZ3, DYRK1B, DCAF6, JPH2, NRAP, FNDC5, MYADML2, AMPD1, CASQ1, MYOT, CACNG1,
MYL11, RPL3L, APOBEC2, AC013461.1, CAND2, CACNB1, SPEG, LMOD2, ART1, ADPRHL1, PPP1R3C, TTN, PTP4A3, SEMA6C, MYO18A, STBD1, ALPK3, DUSP26, HDC, TNNC2, FITM1, NT5C1A, UCP3, TRDN, WI2-1896O14.1,
CORO6, FHL3, DNAJB5, IDI2, KLHL31, YBX3, RP11-451G4.2, UNC45B, RAB12, NEB, LRRC2, RPL7P3, KCNJ12, ANKRD23, ASB11, ABRA, PFKFB1, LRRC39, TNNI1, KLHL38, FSD2, MYH2, PLCD4, ASB5, MYOZ1,
STYXL2, USP13, BIN1, PGM1, FBXO40, TRIM63, CAVIN4, SRPK3, LRRC20, PPP1R3A, HSPB2-C11orf52, CACNA1S, PYGM, KLHL34, MYLK2, MYO18B, PACSIN3, EHBP1L1, MYL3, PPDPFL, DUSP29, ASB2, PADI2, SYNM, RYR1
